Organism: Dictyostelium discoideum
Source: Gene Ontology annotations
Aspect: biological process
Evidence codes: IEA electronic annotation

Genes annotated directly (1):
- DDB_G0267824 (hypothetical protein): involved in, IEA

GO term: obsolete L-amino acid metabolic process
OBSOLETE. The chemical reactions and pathways involving an L-amino acid.
Identifier: GO:0170033
Synonyms: L-alpha-amino acid metabolism; L-amino acid metabolism
